Organism: Mus musculus
Source: Alliance of Genome Resources disease annotations
Evidence codes: IEA electronic annotation

Associated genes (1):
- Klhl20 (kelch-like 20): implicated via orthology, IEA based on KLHL20 (Hsa)

Disease: neurodevelopmental disorder with early-onset seizures, facial dysmorphism, and behavioral abnormalities
An autosomal dominant intellectual developmental disorder characterized by mildly to severely impaired intellectual development, febrile seizures or epilepsy, facial dysmorphism, and behavioral abnormalities that has material basis in heterozygous mutation in the KLHL20 gene on chromosome 1q25.
Identifier: DOID:0070713
Synonyms: NEDSZFB
Parent terms: is a autosomal dominant intellectual developmental disorder
